Organism: Homo sapiens
Source: Harmonizome
Phenotype-causing gene mutations of human phenotypes from disease knowledgebases

## defective lymphocyte apoptosis
A defect in apoptosis in lymphocytes. (Human Phenotype Ontology, HP_0002731)
Genes: CASP10, FAS, FASLG

## reduced amplitude of pattern visual evoked potentials
Genes: OPA1

## increased urinary disaccharide excretion
Increased concentration of disaccharide in the urine. (Human Phenotype Ontology, HP_0012066)
Genes: MANBA

## abnormal vas deferens morphology
A structural anomaly of the secretory duct of the testicle that carries spermatozoa from the epididymis to the prostatic urethra where it terminates to form ejaculatory duct. (Human Phenotype Ontology, HP_0012872)
Genes: AR

## abnormality of cells of the granulocytic lineage
An anomaly of cells involved in the formation of a granulocytes, that is, of the granulocytopoietic cell. (Human Phenotype Ontology, HP_0012135)
Genes: GATA1, RARA

## acute kidney injury
Sudden loss of renal function, as manifested by decreased urine production, and a rise in serum creatinine or blood urea nitrogen concentration (azotemia). (Human Phenotype Ontology, HP_0001919)
Genes: DGKE, LPIN1, SLC22A12

## hypoplasia of the primary teeth
Developmental hypoplasia of the primary teeth. (Human Phenotype Ontology, HP_0006334)
Genes: UBR1

## pulmonary arterial medial hypertrophy
Increase in mass of the tunica media of the arteries in the pulmonary circulation. (Human Phenotype Ontology, HP_0004964)
Genes: BMPR2, LIFR

## vertebral body sclerosis
Increase in bone density of the vertebral body. (Human Phenotype Ontology, HP_0100861)
Genes: LRP5

## pseudoepiphyses of the phalanges of the hand
A pseudoepiphysis is a secondary ossification center distinct from the normal epiphysis. (Human Phenotype Ontology, HP_0010235)
Genes: GDF5, RAB23

## wolff-parkinson-white syndrome
A disorder of the cardiac conduction system of the heart characterized by ventricular preexcitation due to the presence of an abnormal accessory atrioventricular electrical conduction pathway. (Human Phenotype Ontology, HP_0001716)
Genes: GAA, LAMP2, MTFMT, PRKAG2, TSC1, TSC2

## long palm
For children from birth to 16 years of age the length of the palm is more than the 97th centile; or, the length of the palm appears relatively long compared to the finger length or the limb length. (Human Phenotype Ontology, HP_0011302)
Genes: SMS

## abnormality of the musculature of the upper arm
Genes: HNRNPDL, LMX1B, TCAP

## refractory anemia
Genes: TBXAS1

## central diabetes insipidus
OMIM mapping confirmed by DO. [SN]. (Human Disease Ontology, DOID_12388)
Genes: AVP, TP63

## proximal renal tubular acidosis
A type of renal tubular acidosis characterized by a failure of the proximal tubular cells to reabsorb bicarbonate, leading to urinary bicarbonate wasting and subsequent acidemia. (Human Phenotype Ontology, HP_0002049)
Genes: ALDOB, OCRL, PC, SLC4A4, UQCC2

## thyroid follicular hyperplasia
Genes: PRKAR1A

## absent fifth fingernail
Absence of nail of little finger. (Human Phenotype Ontology, HP_0200104)
Genes: ARID1A

## optic disc hypoplasia
Underdevelopment of the optic disc, that is of the optic nerve head, where ganglion cell axons exit the eye to form the optic nerve. (Human Phenotype Ontology, HP_0007766)
Genes: GDF3, GDF6, HESX1, SALL4, SNAP29

## triangular shaped proximal phalanx of the 3rd finger
Triangular shaped proximal phalanx of the 3rd (middle) finger. A triangular or so called delta shaped phalanx is a typical result after a bracket epiphysis of the affected phalanx. (Human Phenotype Ontology, HP_0009456)
Genes: GDF5

## sideroblastic anemia
An aplastic anemia where the bone marrow produces ringed sideroblasts rather than healthy red blood cells (erythrocytes). (Human Disease Ontology, DOID_8955)
Genes: ALAS2, ISCU, PUS1, SLC19A2, WFS1, YARS2

## early balding
Loss of scalp hair at an earlier than normal age. (Human Phenotype Ontology, HP_0002234)
Genes: TP63

## unexplained fevers
Episodes of fever for which no infectious cause can be identified. (Human Phenotype Ontology, HP_0001955)
Genes: AQP2, AVPR2, TMEM165

## thyroid lymphangiectasia
The presence of lymphangiectasis of the thyroid gland. (Human Phenotype Ontology, HP_0008229)
Genes: CCBE1

## vocal cord paresis
Decreased strength of the vocal folds. (Human Phenotype Ontology, HP_0001604)
Genes: GDAP1, MFN2, PRX, RHBDF2, SLC5A7, TRPV4

## pre-b-cell acute lymphoblastic leukemia
Genes: PBX1

## increased muscle fatiguability
An abnormal, increased fatiguability of the musculature. (Human Phenotype Ontology, HP_0003750)
Genes: AMPD1, DMGDH, RRM2B, SERPINA6, SLC16A1, STIM1

## decreased mitochondrial complex iii activity in liver tissue
Decreased activity of complex II Of the mitochondrion in the liver. (Human Phenotype Ontology, HP_0006558)
Genes: BCS1L

## recurrent myoglobinuria
Recurring episodes of myoglobinuria, i.e., of the presence of myoglobin in the urine. This is usually a consequence of rhabdomyolysis, i.e., of the destruction of muscle tissue. (Human Phenotype Ontology, HP_0003652)
Genes: COQ2

## generalized limb muscle atrophy
Generalized (unlocalized) atrophy affecting muscles of the limbs in both proximal and distal locations. (Human Phenotype Ontology, HP_0009055)
Genes: MYH7, PUS1


Collection: HPO Gene-Disease Associations
